positive regulation of intracellular signal transduction
Canis lupus familiaris, Gene Ontology annotations

Any process that activates or increases the frequency, rate or extent of intracellular signal transduction.

Identifier: GO:1902533
Synonyms: positive regulation of intracellular signaling chain; up regulation of intracellular signal transduction; up regulation of intracellular signaling chain; up-regulation of intracellular signal transduction; up-regulation of intracellular signaling chain; upregulation of intracellular signal transduction
Parent terms: is a positive regulation of signal transduction; is a regulation of intracellular signal transduction
Regulates: positively regulates intracellular signal transduction
Child terms with annotated genes: positive regulation of TOR signaling (55); positive regulation of intracellular steroid hormone receptor signaling pathway (5); positive regulation of toll-like receptor 3 signaling pathway (4); positive regulation of toll-like receptor 7 signaling pathway (2); positive regulation of toll-like receptor 9 signaling pathway (12); positive regulation of hippo signaling (8); positive regulation of peroxisome proliferator activated receptor signaling pathway (3); positive regulation of canonical NF-kappaB signal transduction (124); positive regulation of MAPK cascade (243); positive regulation of retinoic acid receptor signaling pathway (3); positive regulation of calcium-mediated signaling (26); positive regulation of small GTPase mediated signal transduction (50); positive regulation of phosphatidylinositol 3-kinase/protein kinase B signal transduction (93); positive regulation of SMAD protein signal transduction (19); positive regulation of stress-activated protein kinase signaling cascade (9); positive regulation of nucleotide-binding domain, leucine rich repeat containing receptor signaling pathway (2); positive regulation of vitamin D receptor signaling pathway (3); positive regulation of protein kinase C signaling (2); positive regulation of inflammasome-mediated signaling pathway (19); positive regulation of cGAS/STING signaling pathway (12); positive regulation of nitric oxide-cGMP mediated signal transduction (1); positive regulation of cAMP/PKA signal transduction (10); positive regulation of phospholipase C/protein kinase C signal transduction (4); positive regulation of endoplasmic reticulum unfolded protein response (5); positive regulation of MDA-5 signaling pathway (2); positive regulation of RIG-I signaling pathway (6); positive regulation of non-canonical NF-kappaB signal transduction (28); positive regulation of signal transduction by p53 class mediator (16); positive regulation of cell cycle checkpoint (8); positive regulation of hypoxia-inducible factor-1alpha signaling pathway (1); positive regulation of SREBP signaling pathway (4); positive regulation of intrinsic apoptotic signaling pathway (25)
Aspect: biological process
Further genes annotated only to more specific terms: 619
Evidence codes: IEA electronic annotation; ISS sequence or structural similarity

Genes annotated directly (1):
- FGF1 (fibroblast growth factor 1): involved in, IEA; ISS

Genes annotated directly: involved in, IEA (29):
- ABL1 (ABL proto-oncogene 1, non-receptor tyrosine kinase)
- CASR (calcium sensing receptor)
- LOC119877539 (ubiquitin-conjugating enzyme E2 N)
- MID1 (midline 1)
- EPHA4 (EPH receptor A4)
- ACVR1 (activin A receptor type 1)
- PDGFRB (platelet derived growth factor receptor beta)
- PTPRJ (protein tyrosine phosphatase receptor type J)
- PTEN (phosphatase and tensin homolog)
- VWF (von Willebrand factor)
- SEMA4D (semaphorin 4D)
- TAB1 (TGF-beta activated kinase 1 (MAP3K7) binding protein 1)
- MID2 (midline 2)
- JAK2 (Janus kinase 2)
- ITGAV (integrin subunit alpha V)
- LAMTOR3 (late endosomal/lysosomal adaptor, MAPK and MTOR activator 3)
- HMGB1 (high mobility group box 1)
- UBE2V1 (ubiquitin conjugating enzyme E2 V1)
- CDH5 (cadherin 5)
- PTK2B (protein tyrosine kinase 2 beta)
- EFNA1 (ephrin A1)
- PDGFB (platelet derived growth factor subunit B)
- PECAM1 (platelet and endothelial cell adhesion molecule 1)
- AVPR2 (arginine vasopressin receptor 2)
- GRM5 (glutamate metabotropic receptor 5)
- PLPP3 (phospholipid phosphatase 3)
- P2RX4 (purinergic receptor P2X 4)
- LAMTOR2 (late endosomal/lysosomal adaptor, MAPK and MTOR activator 2)
- PLCG2 (phospholipase C gamma 2)
